HSFX1 (heat shock transcription factor family, X-linked 1)
Homo sapiens, ChEA3 tissue library, fibroblast

Content: genes co-expressed with the factor in samples of this tissue

Co-expressed genes (300):
STRCP1, BPIFA4P, OR11H2, RNF152P1, TRPV5, SCGN, GTF2F2P2, AC092638.1, FATE1, RP11-126O22.9, SPZ1, AC090954.5, MARK2P13, RP11-626K17.5, LIPT1P1, OPN1MW3, OR4F7P, OR5T3, SPATA31F2P, PRR35, HORMAD2, OR13A1, USP17L27, USP17L28, USP17L29,
USP17L30, DNAJB8, MTND3P13, MTND5P35, GARIN3, SPO11, C16orf78, RP11-88L20.1, RP11-534P19.1, HDGFL1, IFNA16, AC018880.1, RP11-434H6.2, LONRF2P2, AC005255.6, RP11-501H19.2, SLC2A7, PASD1, PNPT1P2, MTND1P28, OR10G6, NIP7P1, RP11-692E14.1, KLK15, PRAMEF22,
FAM24A, OR5BB1P, OR2T6, SLC34A1, PABPC1P8, POM121L3P, FMO10P, ZNF541, ANKRD66, FAM187B2P, CCR2, SPATA31D3, OR6B3, MED15P8, MGAM2, BNIP3P41, RP11-50I19.1, ABCD1P2, RP3-477O4.5, RP11-282M24.1, POTEA, PPP1R2C, RP11-170L3.7, SPATA31A6, RP11-104H15.12,
NPAP1P4, PRAMEF34P, NDUFS5P4, LCN8, C1QL1P1, RP11-768G3.1, OR14C36, RARRES2P1, SLC10A2, FTHL17, CLUHP11, AP000403.3, PAWRP1, SAGE3P, UGT2B29P, HIRAP1, OR5M3, PIGPP4, RP11-589N15.1, OR51L1, SPATA31D4, RP11-468N14.5, AC136352.1, SLC22A12, CARTPT,
RP11-342M1.6, RP11-182E14.1, APCS, GLUD1P9, FAM166AP6, THEMIS3P, OR2G6, OR8A2P, RP11-179G8.1, RPL32P35, OR7G2, OR1M1, ZNF646P1, GOLGA8EP, AC093063.2, RP11-334E6.4, RP11-399F4.1, LYPLA1P1, LYZL2, OR6C75, IRF5P1, MTND4P5, IFNL3, LA16C-60G3.6, GPR42,
OTP, FMR1NB, IL17A, OR4Q1P, KRT18P50, OR1I1, RP11-402P6.2, OR52N3P, OR5AC4P, CRP, P2RY10BP, RP11-358N4.6, RP11-366M4.19, SLC20A1P3, FABP3P2, OR2AP1, NCR2, RP11-380D15.2, ACTL9, EI24P3, GAS2L1P1, RPSAP68, UBTFL1, RP4-591B8.3, RP11-815J4.5,
NXF2B, GFRA4, MTND4P27, TRAV3, NPAP1P6, POM121L1P, TCP11X2, GRAMD4P2, RP11-746P2.6, SIGLEC12, FAM47A, CICP5, AKAP4, RFPL3, ELOA3DP, VN2R3P, KRT125P, VN2R1P, HSD3BP2, RP11-16P20.2, TRIM60P13, RP11-59D5__B.3, GUCY2F, RP11-548K12.5, RP11-216N14.5,
PPIAP17, ADAM2, TSPO2, AVPR2, MTND2P18, CROCCP1, AGR3, RP11-339F13.2, MTCYBP21, OR51I2, FOXD4L6, CTAGE16P, FABP9, RP11-104C4.2, OR6C3, BRS3, MAGEB1, TMEM174, RP11-457I16.4, TMPRSS11GP, RP11-314A15.3, KRTAP10-7, PRAMEF15, CICP13, TMEM82,
RP3-431A14.4, KNCN, LGALS9B, TLK1P1, RP11-41L14.1, ITIH6, OR2AG1, KRTAP9-12P, PARVG, TRIM60P15, PPP1R26P3, LILRA1, OR4K15, CTD-2014B16.1, SPRR2B, SUPT20HL2, OR5BK1P, C11orf40, RP11-344N17.9, VWC2L, BX842568.2, RP11-131O15.2, DUX4L34, AC018892.9, OR52N4,
PDHA2, DUX4L28, IL17REL, KYNUP2, ENPP7P11, RP11-797H7.1, HK3, AC013444.1, RAB28P2, RP11-64C12.7, AC000095.9, RP11-486O13.5, GRK1, CTD-2649C14.1, UMOD, OR5B19P, LACTBL1, ZNF804B, RP11-433P17.1, MIOXP1, CTD-2501O3.2, RPSAP34, GCNT1P1, DUX4L18, BPIFB6,
ENTR1P1, APOA5, ZSWIM5P3, RP11-746P2.3, LPA, TRIM49B, FEM1AP2, ACY3, ETV3L, RP11-10G15.4, SBF1P1, FCGR2C, RP11-480D4.4, CRISP1, ZP3RP, CYP2C19, RP1-20N18.10, DUX4L33, CTD-2613O8.1, CST9, RP11-88E18.1, AFM, MS4A14, TRIM53AP, DEFB132,
CD164L2, RP11-30H9.1, SNX18P5, FAM90A12, NLRP2B, CATSPER4, USP17L24, USP17L25, USP17L26, TRPC2, TLR12P, DSPP, P2RY10, AC087499.5, TRIM43, GZMA, HMGCLL1, PNMA5, RP11-14I2.2, ZNF705G, MAPK6P4, GGT4P, CICP20, OTOR, USP17L4
